Adrenal cortical sclerosis
Homo sapiens, Human Phenotype Ontology gene annotations

Abnormal thickening of of the outer layer (cortex) of the adrenal gland due to fibrosis.

Identifier: HP:0034829
Parent terms: is a Abnormal adrenal morphology

Genes with this phenotype in their diseases (1):
- ADA (adenosine deaminase): severe combined immunodeficiency, autosomal recessive, T cell-negative, B cell-negative, NK cell-negative, due to adenosine deaminase deficiency (OMIM:102700, 6/8)
